external part of AOD
Mus musculus, Enrichr library Allen Brain Atlas

Set type: genes expressed above or below the brain average in a brain structure
Resource: http://www.brain-map.org/

Up-regulated or higher (301):
Abcb11 Abcc12 Abcc9 Acmsd Acvr2b Adamts19 Adamts5 Agbl2 Agbl3 AIM1 Ankfn1 Ankrd1 Ankrd17 Ankrd23 Ankrd29 Arfip1 Arhgef16 Art1 Asb7 Atad2 Atg5 Atp12a Aurkc Bard1 Bcl2a1a
Bend7 Bhmt2 Bmp2k Bpi Bpifa2 Bpifb4 Bpifb6 Bst1 Btnl2 Bub1b C10ORF128 C10ORF2 C11ORF70 C1ORF52 C1qtnf6 C2ORF50 C2ORF73 Capn6 Cpb2 Casp4 Ccdc116 Ccdc121 Ccdc57 Cd19 Cd300ld
Cdc6 Cdca2 Cdh1 Cdhr2 Cemip2 Cep170 Chic2 Chmp6 Chrna10 Chrnb1 Ciao2a Clca2 Cnga1 Cntln Colec10 Cpa4 Cpa5 Cpa6 Cpvl Cradd Crb1 Crls1 Crx Ctnna3 Cyp8b1
Dclre1c Dcx Cr2 Dll1 Dmac2l Dmrt1 Dmrta1 Dnajb9 Dnhd1 Dpp4 Dtymk Dynlt4 E2f5 Eef1akmt2 Efna4 Ehf Ell3 Emp1 Entpd8 Epo Ezh2 Fbxl7 Fgf4 Fgf7 Fgfrl1
Figla Foxa3 Fscn3 Gabrr1 Gata1 Gatc Gdf15 Gfer Ghrl Gltpd2 Gna14 Gng4 Gngt1 Gnrh1 Golga4 Gpr141 Gpr19 Gprc5a Gucy2f Has2 Hcrtr2 Hemgn Hepacam2 Hmbs Hnf1a
Hnrnpr Htr6 Htr7 Ift140 Igsf3 Ikzf4 Il1a Il1rn Il20rb Il36b Il6 Ints2 Ipo13 Itga1 Itln1 Izumo1r Kank1 Kank3 Kcna10 Kctd19 Kdelr2 Kif26a Kiss1 Klhl14 Klhl25
Klhl31 Klhl8 Klk9 Klrb1 Lama3 Larp7 Lcn2 Lcn6 Lgr6 Lipt1 LOC102723899 Lrfn3 Lrp5 Lrr1 Lypd5 Mael Magohb Mall Marveld2 Mdh1b Mrpl41 Ms4a13 Mtap Myo1a Myocd
Naalad2 Ncapg2 Neil2 Nemp2 Neu4 Nlrc5 Npc1l1 Nphp1 Nr0b2 Nubpl Nup205 Or13j1 Or52b2 Osmr Otoa Otos Otx1 P2ry1 P2ry14 Paox Parp14 Pbk Pbx3 Pcdhb5 Pdia2
Pebp4 Pgap1 Pglyrp3 Phf6 Pi4k2b Pkp1 Pla2g4c Plb1 Plin1 Pnma5 Ppara Ppfibp1 Prdm1 Prim1 Prokr2 Prpsap1 Prrx1 Prss37 Psapl1 Pstpip1 Ptger2 Ptprh Pusl1 Rab31 Rac2
Rapsn Rasa2 Rbm3 Rbm44 Rnasel Rorc Rps27l S100g Sack1b Scaf11 Serpinb13 Sfrp4 Six5 Slc12a1 Slc16a12 Slc16a5 Slc22a14 Slco4c1 SLFN12L Slmap Smarca4 Smarcad1 Smyd1 Snai3 Snapc2
Snapc5 Sox4 Sox6 Sox9 Sp8 Spag11b Spns3 Srd5a1 Stard6 Stxbp3 Syce3 Syt10 Syt6 Tada2a Tbc1d21 Tff3 Tfpi2 Tgm6 Tigd2 Tlr1 Tlr2 Tm7sf3 Tmem179b Tmem236 Tmem39b
Tmem52 Tmprss15 Tnf Tnfrsf8 Tpmt Trem1 Trim40 Trip13 Ugt2a1 Ugt3a1 Upf3b Ushbp1 Uxt Vcl Vsig2 Wiz Ybey Ydjc Yes1 Zfp488 Zfp82 ZNF205 ZNF274 ZNF595 Zp3
Zscan21

Down-regulated or lower (300):
F3 Mrap2 Acsm3 Fam20b Tomm34 C11ORF74 Ostn Mfsd6 Nrbp1 Atp13a4 Iqsec1 Ube2l6 Lamtor2 Asb1 Gpr108 Stat1 Hapln4 Anxa9 Agrn Nat8 ZNF665 Plaat3 Reep5 ACSM2A Notch4
Ndufa6 Efemp2 Dhrs13 Ccdc136 Sfn Bpifc Nus1 Stard10 LOC100130301 Enpp5 Cacna2d3 Mrpl14 Adam23 Ciao1 Ltf C12ORF29 Pfdn4 Stk35 Rabl2 Plin4 Kank4 Znrf4 Specc1 Suclg1 Nme4
Rcan3 Rassf6 Morc1 Gas6 Mycbpap Gc Creb3l1 Fgl1 Dsn1 Tmem184c Insl5 Dpm3 Kctd5 Fbxo9 Wnt2b Ndufv2 Mdh2 Septin10 Fbln1 Folr2 Zfp423 Cbr1 Pnpo Gip Scnn1g
Pvalb G6pc3 Atg16l2 Zcwpw2 Hspb8 Sncg Kcnab1 Dgcr2 Hdac8 Magel2 Atp5po Msto1 CYP4F8 Acot13 Camsap1 Ptpmt1 Slbp Arl6ip4 Ywhaz Ndn Nfkbie Whrn Rchy1 Mcrip2 C17ORF53
Tmbim4 Cmtm4 Zic4 Wtip Glra2 Ankrd33 Slc29a1 Ephb6 Rps28 Hmx3 Zfp521 Atl3 Mtmr10 Tyrp1 Lynx1 TAS2R60 Tsc22d4 Cct8 Dgkq Il33 Fkbp3 Lrrc39 Hpn Sirt3 Atmin
Pdik1l Adamts2 Bloc1s1 Nop53 Mlana Prss41 Tnfrsf12a Abhd15 Slc27a2 Gng13 Prkra Nexn Ripply3 Apcs Pcbd2 Cubn Rnase11 Ctsb Tat Dram1 Fzr1 Irak3 Prss58 Pdlim2 Sntn
Or9a2 Stmn4 Crlf2 Pir Washc1 Ears2 Ccdc137 Or51d1 Tm2d3 Acsl1 Tmprss4 Cyp26b1 Gtf3c2 Olfml2b Adgrg6 Sst Arr3 Clic6 Ephb4 A1bg Entrep1 Cox7a2l Carmil3 Rela Foxl1
Pdcl3 Ggn Nars2 Slc35b2 Sdk1 Ankrd24 Gast Sema7a Ctps1 Miga1 Ldlr Nectin2 Galr1 Gps1 Sema5b Nlrc3 Ywhah Xkr9 Grk2 Spint1 Cd1d1 Btd Trim28 Rec8 Entpd3
Fam149a Telo2 Ptchd3 Foxb1 Gas1 Mpp1 KIAA1244 Eml2 Agrp Dydc2 Exosc4 Serping1 Dync1li1 Llgl2 Etfa Gng3 C4ORF50 Hyal4 Adpgk Adgrl2 Hoxd9 Rbms3 Plin5 Prr5 Gnpat
Ampd2 Endod1 Rpp40 Hspb7 Ets1 Trabd Tbc1d2b Prkca Orc3 Slc4a2 Oma1 Nmrk2 Tbc1d7 Rhbdd1 Snta1 Ak8 Dsg3 Omg Htr1b Rpl26 Taf13 Akr7a5 Klf7 Ndufb5 Rap1gap
Cyp26a1 Tmem219 Irx1 Fgf5 Bmp15 Eef2 Srsf11 Npas3 Yif1a Ntrk1 Rnf115 Uchl5 Cpeb2 Kif22 Grhpr Timm17b Myo1c Lmtk3 Ankrd13d Myl2 Itgb1bp1 Anapc4 Npbwr1 Ywhaq Dym
Flnb Atp5if1 Atp9b Taok2 Pam16 C1ORF177 Mark4 B4galt3 Wnt4 Dhrs7c Zswim1 Hes7 E2f6 Atp4a Snx31 Grid2 Myc Grhl1 Gemin5 Ankmy2 Hcrtr1 Adamts3 Rps24 Nefh Kcnj16
